BPGM (Homo sapiens): relations recorded in curated interaction databases

BPGM interacts with ABLIM1 (IntAct) [PMID 31585087]; AKT1 (IntAct/BioGRID) [PMID 18230642, 18624398]; ARHGEF4 (BioGRID) [PMID 33961781]; ATF6 (IntAct/BioGRID) [PMID 21988832]; ATP4B (IntAct/BioGRID) [PMID 21988832]; BOD1 (IntAct/BioGRID) [PMID 28514442]; BOD1L2 (BioGRID) [PMID 33961781]; CEL (IntAct) [PMID 21988832]; CHPT1 (BioGRID) [PMID 35271311]; CTNNBIP1 (IntAct/BioGRID) [PMID 28514442, 33961781]; DUSP6 (BioGRID) [PMID 21988832]; EGR2 (IntAct/BioGRID) [PMID 21988832]; EHD2 (IntAct/BioGRID) [PMID 21988832]; EIF1AX (BioGRID) [PMID 26186194]; FLYWCH2 (IntAct/BioGRID) [PMID 26186194, 28514442, 33961781]; GAPDH (HPRD) [PMID 9308888]; GRB2 (IntAct/BioGRID) [PMID 18230642, 18624398]; HDLBP (BioGRID) [PMID 26186194]; HNF4A (BIND) [PMID 14988562]; IQCF1 (IntAct/BioGRID) [PMID 28514442]; KLF16 (IntAct/BioGRID) [PMID 26186194, 28514442, 33961781]; MRGBP (BioGRID) [PMID 26186194]; NCF2 (IntAct/BioGRID) [PMID 28514442, 33961781]; NEK3 (IntAct/BioGRID) [PMID 21988832]; NRBP1 (IntAct/BioGRID) [PMID 26186194, 28514442, 33961781].
BPGM interacts with PGAM1 (BioGRID) [PMID 33961781]; PGAM2 (IntAct/BioGRID) [PMID 26186194, 28514442, 32296183, 33961781]; PGAM4 (BioGRID) [PMID 33961781]; PPM1B (IntAct/BioGRID) [PMID 28514442, 33961781]; SPANXB1 (BioGRID) [PMID 33961781]; SPANXN5 (BioGRID) [PMID 33961781]; SPEN (BioGRID) [PMID 22939629]; TAF1 (BIND) [PMID 12808131]; TRIM67 (BioGRID) [PMID 36215168].